Organism: Homo sapiens
Source: Enrichr library BioPlanet 2019
Set type: genes taking part in a curated pathway
Resource: https://tripod.nih.gov/bioplanet/

Genes (35):
CAPN2 CAPNS2 PPP3CB CAPNS1 ZAP70 NR4A1 CALM2 CD247 LCK PPP3CC CALM3 LAT CALM1 HLA-DRB1 MEF2D CD4 TRB NFATC2 PRKCB HDAC1 EP300 PTPRC CD3D CABIN1 HLA-DRA
FYN PLCG1 CD3G PRKCA TRA CAMK2B NFATC1 PPP3CA CD3E HDAC2

Gene list: MEF2D role in T cell apoptosis
